microRNA set: GFOD1-AS1
Species: Homo sapiens
Database: miEAA, NPInter mature

microRNAs (7):
hsa-miR-33a-3p, hsa-miR-33b-3p, hsa-miR-378a-5p, hsa-miR-378b, hsa-miR-378d, hsa-miR-378e, hsa-miR-378h
